BL3195 (CDX2)
Homo sapiens, Harmonizome dataset NURSA Protein Complexes

Set type: protein complex
Association: protein-protein complex associations by identification of protein in complex recovered using IP-MS
Measurement: protein complex by immuno-precipitation followed by mass spectrometry

Genes (95):
AFG2B, AIP, ANLN, ARFGAP2, ARHGEF2, ATF7IP, ATXN10, C4B, CAND1, CAPG, CDC42EP4, CKAP5, CLASP2, CNOT1, CNOT3, CNOT7, CNOT9, CRTC3, CSE1L, DDIT4, DDX17, DDX39A, DIAPH1, DNM1L, DNM2,
EEF1A1, EIF4A1, EIF4A2, EIF4A3, EXOC4, FASN, GABRE, GAPDH, GCN1, GTF2I, HCFC1, HDAC1, HLTF, HNRNPM, HSP90AA1, HSP90AB1, HSPA1B, HSPA1L, HSPA2, HSPA5, HSPA6, HSPA8, HSPB1, HSPD1, IPO5,
IPO9, IQGAP1, KCTD3, KDM1A, KIF11, KIF23, KIF5A, KIF5B, KLC2, LMNA, LRRC40, MAD1L1, NCAPG, NELFA, NIBAN2, NUP153, NUP155, PARP1, PCBP1, PCBP2, PDS5A, POLD1, PRMT5, QKI, RBBP7,
RFC5, RPS14, SAR1A, SCRIB, SEC31A, SHKBP1, SPR, SRRM2, TAF10, TCF20, TRIM28, TRIP13, TUBA3E, TUBB, TUBB2A, TUBB4B, TUBGCP2, TUBGCP3, WDR77, XPO1
